Disease: nephrotic syndrome type 20
Species: Caenorhabditis elegans
Database: Alliance of Genome Resources disease annotations
Description: A familial nephrotic syndrome that has material basis in X-linked renal disorder characterized by onset of steroid-resistant nephrotic syndrome and proteinuria in the first years of life in affected males.
Identifier: DOID:0070357
Synonyms: NPHS20; TBC1D8B-RELATED CONDITION
Parent terms: is a familial nephrotic syndrome
Evidence codes: IEA electronic annotation

Associated genes (1):
- tbc-9 (Rab-GAP TBC domain-containing protein): implicated via orthology, IEA based on TBC1D8B (Hsa), Tbc1d8-9 (Dme), Tbc1d8b (Mmu)
